modification of postsynaptic actin cytoskeleton
Macaca mulatta, Gene Ontology annotations

Any process that modifies the structure of a postsynaptic actin cytoskeleton.

Identifier: GO:0098885
Synonyms: postsynaptic actin cytoskeleton remodelling
Parent terms: is a modification of postsynaptic structure
Aspect: biological process
Evidence codes: IBA biological aspect of ancestor; IEA electronic annotation

Genes annotated directly (1):
- CTTN (cortactin): involved in, IBA

Genes annotated directly: involved in, IEA (6):
- CAP1 (cyclase associated actin cytoskeleton regulatory protein 1)
- DIXDC1 (DIX domain containing 1)
- PFN1 (profilin 1)
- SPTB (spectrin beta, erythrocytic)
- WASF1 (WASP family member 1)
- WASF3 (WASP family member 3)
